hepatocellular carcinoma
Homo sapiens, Harmonizome dataset GWASdb SNP-Disease Associations

A primary malignant neoplasm of epithelial liver cells. It ranges from a well-differentiated tumor with EPITHELIAL CELLS indistinguishable from normal HEPATOCYTES to a poorly differentiated neoplasm. The cells may be uniform or markedly pleomorphic, or form GIANT CELLS. Several classification schemes have been suggested.. Tumors or cancer of the LIVER.|A malignant tumor that arises from hepatocytes. Hepatocellular carcinoma is relatively rare in the United States but very common in all African countries south of the Sahara and in Southeast Asia. Most cases are seen in patients over the age of 50 years, but this tumor can also occur in younger individuals and even in children. Hepatocellular carcinoma is more common in males than females and is associated with hepatitis B, hepatitis C, chronic alcohol abuse and cirrhosis. Serum elevation of alpha-fetoprotein occurs in a large percentage of patients with hepatocellular carcinoma. Grossly, hepatocellular carcinoma may present as a single mass, as multiple nodules, or as diffuse liver involvement. Microscopically, there is a wide range of differentiation from tumor to tumor (well differentiated to poorly differentiated tumors). Hepatocellular carcinomas quickly metastasize to regional lymph nodes and lung. The overall median survival of untreated liver cell carcinoma is about 4 months. The most effective treatment of hepatocellular carcinoma is complete resection of the tumor. Lately, an increasing number of tumors have been treated with liver transplantation. --2002|A malignant tumor that arises from hepatocytes. Hepatocellular carcinoma is relatively rare in the United States but very common in all African countries south of the Sahara and in Southeast Asia. Most cases are seen in patients over the age of 50 years, but this tumor can also occur in younger individuals and even in children. Hepatocellular carcinoma is more common in males than females and is associated with hepatitis B, hepatitis C, chronic alcohol abuse and cirrhosis. Serum elevation of alpha-fetoprotein occurs in a large percentage of patients with hepatocellular carcinoma. Grossly, hepatocellular carcinoma may present as a single mass, as multiple nodules, or as diffuse liver involvement. Microscopically, there is a wide range of differentiation from tumor to tumor (well differentiated to poorly differentiated tumors). Hepatocellular carcinomas quickly metastasize to regional lymph nodes and lung. The overall median survival of untreated liver cell carcinoma is about 4 months. The most effective treatment of hepatocellular carcinoma is complete resection of the tumor. Lately, an increasing number of tumors have been treated with liver transplantation. (Experimental Factor Ontology, EFO_0000182)

Link: http://jjwanglab.org/gwasdb/gwasdb2/gwasdb2/go_trait/DOID:684
Set type: disease
Association: gene-disease associations by manual GWAS curation
Measurement: genetic association by data aggregation from genome-wide association and other genetic association studies

Genes (46):
FUT6, FUT2, ABO, HLA-DPA1, HLA-DPB1, FUT3, HLA-DQB2, FAM3B, RASIP1, KIF1B, AFP, C2, PPIP5K1, DBP, FUT2BP, HLA-DQB1, DEPDC5, MICA, FUT1, RPL18, SULT2B1, B3GNT3, STAT4, GRIK1, GRIN2A,
MAP1A, CA11, CHST11, TP53BP1, HLA-DQA1, MTMR6, LRP1B, EFCAB11, CHD6, BACH2, CD163L1, SYNJ2BP, PC, THSD7A, PODXL, ADCY10, CASC15, LINC01621, AJAP1, ZHX2, TMTC1
